Organism: Homo sapiens
Source: Enrichr library Rummagene signatures
Set type: gene sets mined from supplementary tables of open-access papers
Resource: https://rummagene.com/

Labelled up (10):
PDPR, SETD4, AGT, TRIM21, CELSR2, PPIL6, PIGV, TMEM37, AHR, MGST1

Gene set: PMC7471622-mmc6.xlsx-down With Age Adolescent adult-Table S6 Lists Of Gene Sets That Were Found Up And Down Regulated During Alpha Cell Maturation
Study: PMC7471622
